GO term: long-chain (3S)-3-hydroxyacyl-CoA dehydrogenase (NAD+) activity
Species: Caenorhabditis elegans
Database: Gene Ontology annotations
Description: Catalysis of the reaction: a long-chain (3S)-3-hydroxy fatty acyl-CoA + NAD+ = a long-chain 3-oxo-fatty acyl-CoA + H+ + NADH. A long-chain fatty acid has an aliphatic tail containing 13 to 22 carbons.
Identifier: GO:0016509
Parent terms: is a (3S)-3-hydroxyacyl-CoA dehydrogenase (NAD+) activity
Aspect: molecular function
Evidence codes: IBA biological aspect of ancestor; IEA electronic annotation

Genes annotated directly (2):
- ech-1.1 (Trifunctional enzyme subunit alpha, mitochondrial): enables, IEA; IBA
- ech-1.2 (Trifunctional enzyme subunit alpha, mitochondrial): enables, IEA; IBA
